fructose 1,6-bisphosphate 1-phosphatase activity
Mus musculus, Gene Ontology annotations

Catalysis of the reaction: D-fructose 1,6-bisphosphate + H2O = D-fructose 6-phosphate + phosphate.

Identifier: GO:0042132
Parent terms: is a sugar-phosphatase activity
Aspect: molecular function
Evidence codes: IBA biological aspect of ancestor; IEA electronic annotation; IMP mutant phenotype; ISO sequence orthology; ISS sequence or structural similarity

Genes annotated directly (2):
- Fbp2 (fructose bisphosphatase 2): enables, IEA; IBA; ISO
- Fbp1 (fructose bisphosphatase 1): enables, IMP (part of gluconeogenesis) PMID:30150719; IEA; ISS; IBA; 1 more
